Relations of Homo sapiens SFXN1 in curated interaction databases, through Pathway Commons

SFXN1 interacts with ABCD3 (BioGRID) [PMID 34079125]; ACAT1 (BioGRID) [PMID 26344197]; ACE2 (BioGRID) [PMID 34709727, 36057605]; ACOT1 (IntAct/BioGRID) [PMID 29568061]; ACOT2 (IntAct/BioGRID) [PMID 29568061, 34079125]; ACOT7 (BioGRID) [PMID 35008187]; ACOT9 (BioGRID) [PMID 31536960]; ACOX1 (BioGRID) [PMID 31536960]; ACTB (BioGRID) [PMID 31536960]; ADCK2 (BioGRID) [PMID 34079125]; ADSL (BioGRID) [PMID 27684187]; AFG3L2 (IntAct/BioGRID) [PMID 29568061, 34079125]; AGK (BioGRID) [PMID 34079125]; AGPS (BioGRID) [PMID 31536960]; AGR2 (BioGRID) [PMID 30575818]; AIFM1 (BioGRID) [PMID 27218139, 34079125]; AIMP2 (BioGRID) [PMID 35546148]; AK2 (IntAct/BioGRID) [PMID 29568061, 34079125]; AKAP1 (IntAct/BioGRID) [PMID 29568061, 34079125]; AKAP12 (IntAct/BioGRID) [PMID 29568061]; ANKRD55 (BioGRID) [PMID 31620119]; APLNR (BioGRID) [PMID 33961781]; APOE (BioGRID) [PMID 31536960]; APOO (BioGRID) [PMID 34079125]; APOOL (IntAct/BioGRID) [PMID 27499296, 29568061, 34079125].
SFXN1 interacts with APP (IntAct) [PMID 30664241]; AQP6 (IntAct/BioGRID) [PMID 32296183]; ARF4 (IntAct/BioGRID) [PMID 29568061]; ARF6 (BioGRID) [PMID 34079125]; ARHGAP19 (IntAct/BioGRID) [PMID 32203420]; ARHGEF10L (BioGRID) [PMID 32203420]; ARL16 (BioGRID) [PMID 35844135]; ASS1 (BioGRID) [PMID 35271311]; ATAD3A (BioGRID) [PMID 34079125]; ATAD3B (IntAct/BioGRID) [PMID 29568061, 34079125]; ATF2 (IntAct/BioGRID) [PMID 22304920]; ATG16L1 (BioGRID) [PMID 30196744]; ATP1A1 (IntAct/BioGRID) [PMID 29568061, 34079125]; ATP1B3 (IntAct/BioGRID) [PMID 29568061]; ATP5F1A (BioGRID) [PMID 27499296, 31536960]; ATP5F1B (BioGRID) [PMID 31536960, 34079125]; ATP5F1C (IntAct/BioGRID) [PMID 29568061]; ATP5ME (BioGRID) [PMID 34079125]; ATP5MG (BioGRID) [PMID 26344197, 31536960]; ATP5MK (BioGRID) [PMID 31536960]; ATP5PB (BioGRID) [PMID 31536960]; ATP5PF (IntAct/BioGRID) [PMID 29568061]; ATP5PO (IntAct/BioGRID) [PMID 29568061, 31536960]; ATP6V1B2 (BioGRID) [PMID 31536960]; ATP6V1E1 (BioGRID) [PMID 22939629].
SFXN1 interacts with BASP1 (IntAct/BioGRID) [PMID 29568061, 34079125]; BCL6 (BioGRID) [PMID 35008187]; BIRC3 (BioGRID) [PMID 30948266]; BMI1 (BioGRID) [PMID 24457600]; BRD4 (BioGRID) [PMID 31239290]; BSG (BioGRID) [PMID 34709727]; C11orf52 (BioGRID) [PMID 34079125]; C15orf48 (BioGRID) [PMID 27499296]; C9orf78 (BioGRID) [PMID 35241646]; CABCOCO1 (BioGRID) [PMID 33961781]; CALU (IntAct/BioGRID) [PMID 29568061]; CAV2 (IntAct/BioGRID) [PMID 31980649]; CAVIN3 (BioGRID) [PMID 22939629]; CCDC8 (BioGRID) [PMID 24711643]; CCNF (BioGRID) [PMID 36114006]; CD274 (BioGRID) [PMID 32941674]; CDC42 (IntAct/BioGRID) [PMID 29568061, 31871319]; CDCA3 (IntAct/BioGRID) [PMID 29568061, 34079125]; CDK7 (BioGRID) [PMID 36042349]; CDK9 (BioGRID) [PMID 26209609]; CFTR (IntAct/BioGRID) [PMID 26618866, 36012204]; CHCHD10 (BioGRID) [PMID 27499296]; CHCHD3 (IntAct/BioGRID) [PMID 29568061, 34079125]; CHCHD4 (IntAct/BioGRID) [PMID 29568061, 34079125]; CHCHD6 (IntAct/BioGRID) [PMID 29568061, 34079125].
SFXN1 interacts with CIDEB (IntAct/BioGRID) [PMID 32296183]; CIT (BioGRID) [PMID 31586073]; CKMT1A (BioGRID) [PMID 34079125]; CKMT1B (BioGRID) [PMID 34079125]; CLN3 (BioGRID) [PMID 23464991]; CLPB (IntAct/BioGRID) [PMID 29568061, 34079125]; CMC2 (IntAct/BioGRID) [PMID 29568061]; CMC4 (IntAct/BioGRID) [PMID 29568061, 34079125]; COA3 (IntAct) [PMID 23260140]; COA6 (IntAct/BioGRID) [PMID 29568061]; COA7 (IntAct/BioGRID) [PMID 29568061, 34079125]; COIL (BioGRID) [PMID 34079125]; COQ2 (IntAct/BioGRID) [PMID 29128334]; COQ9 (BioGRID) [PMID 27499296]; COX11 (BioGRID) [PMID 34079125]; COX15 (IntAct/BioGRID) [PMID 23260140, 29128334, 29568061, 34079125]; COX16 (BioGRID) [PMID 34079125]; COX17 (IntAct/BioGRID) [PMID 29568061]; COX19 (IntAct/BioGRID) [PMID 29568061, 34079125]; COX4I1 (IntAct/BioGRID) [PMID 29568061, 34079125]; COX5A (IntAct/BioGRID) [PMID 29568061]; COX6B1 (IntAct/BioGRID) [PMID 29568061, 34079125]; COX6C (BioGRID) [PMID 34079125]; CPOX (IntAct/BioGRID) [PMID 29568061, 34079125]; CTCF (BioGRID) [PMID 30459231].
SFXN1 interacts with CUL4A (IntAct/BioGRID) [PMID 21145461, 34079125]; CUL4B (BioGRID) [PMID 28225217]; CYB5R1 (BioGRID) [PMID 31536960]; CYB5R3 (BioGRID) [PMID 31536960]; CYC1 (BioGRID) [PMID 34079125]; CYCS (BioGRID) [PMID 34079125]; DDI1 (IntAct/BioGRID) [PMID 26186194, 28514442, 33961781]; DDX19A (IntAct/BioGRID) [PMID 29568061]; DEPDC1B (BioGRID) [PMID 32203420]; DHX30 (BioGRID) [PMID 34079125]; DIABLO (BioGRID) [PMID 34079125]; DLAT (IntAct/BioGRID) [PMID 29568061]; DLST (IntAct/BioGRID) [PMID 29128334, 29568061]; DNAJA1 (IntAct/BioGRID) [PMID 29568061]; DNAJA2 (IntAct/BioGRID) [PMID 29568061, 34079125]; DNAJB1 (BioGRID) [PMID 33961781]; DNAJC11 (IntAct/BioGRID) [PMID 29568061]; DNM1L (IntAct/BioGRID) [PMID 29568061]; ECH1 (IntAct/BioGRID) [PMID 29568061]; EIF2S2 (IntAct/BioGRID) [PMID 29568061]; ELAVL1 (BioGRID) [PMID 19322201]; EMC1 (BioGRID) [PMID 27342126]; EMC2 (BioGRID) [PMID 27342126]; ENDOG (IntAct/BioGRID) [PMID 29568061, 34079125]; EP300 (BioGRID) [PMID 33742100].
SFXN1 interacts with ESR2 (BioGRID) [PMID 29509190]; ETFA (IntAct/BioGRID) [PMID 29568061, 34079125]; ETFB (IntAct/BioGRID) [PMID 29568061]; EWSR1 (BioGRID) [PMID 22939629]; EXD2 (BioGRID) [PMID 34079125]; EXOG (BioGRID) [PMID 34079125]; EZH2 (BioGRID) [PMID 36517590]; FAM136A (IntAct/BioGRID) [PMID 29568061, 34079125]; FAM162A (BioGRID) [PMID 34079125]; FBXO7 (BioGRID) [PMID 27503909]; FCER1G (BioGRID) [PMID 32296183]; FKBP8 (BioGRID) [PMID 34079125]; FZR1 (BioGRID) [PMID 33306668]; G3BP1 (IntAct) [PMID 34901782]; GFER (IntAct/BioGRID) [PMID 29568061, 34079125]; GHITM (BioGRID) [PMID 34079125]; GLRX2 (IntAct/BioGRID) [PMID 29568061]; GLS (IntAct/BioGRID) [PMID 29568061]; GLUD1 (BioGRID) [PMID 34079125]; GPD2 (BioGRID) [PMID 34079125]; GRPEL1 (IntAct/BioGRID) [PMID 29568061]; GRWD1 (BioGRID) [PMID 29991511]; GSTK1 (IntAct) [PMID 17353931]; HADHA (BioGRID) [PMID 31536960]; HADHB (BioGRID) [PMID 31536960].
SFXN1 interacts with HAGH (IntAct/BioGRID) [PMID 29568061]; HAX1 (IntAct/BioGRID) [PMID 29568061, 34079125]; HCCS (IntAct/BioGRID) [PMID 29568061, 34079125]; HDAC5 (BioGRID) [PMID 21081666]; HIGD2A (IntAct/BioGRID) [PMID 29568061]; HLA-B (IntAct) [PMID 17353931]; HLA-DPA1 (BioGRID) [PMID 26186194, 33961781]; HNRNPL (BioGRID) [PMID 28611215]; HOOK2 (IntAct) [PMID 34882091]; HSD17B10 (IntAct/BioGRID) [PMID 29568061, 34079125]; HSD17B13 (IntAct/BioGRID) [PMID 32296183]; HSF1 (BioGRID) [PMID 36339263]; HSPA8 (BioGRID) [PMID 32687490]; HSPA9 (BioGRID) [PMID 34079125]; HSPD1 (IntAct/BioGRID) [PMID 29568061]; IARS2 (IntAct/BioGRID) [PMID 29568061, 34079125]; ICAM1 (BioGRID) [PMID 31536960]; IKBKE (IntAct) [PMID 17353931]; IKBKG (IntAct) [PMID 14743216]; ILF2 (BioGRID) [PMID 22939629]; ILF3 (BioGRID) [PMID 22939629]; IMMP1L (BioGRID) [PMID 34079125]; IMMT (IntAct/BioGRID) [PMID 29568061, 34079125]; INS (BioGRID) [PMID 32457219]; ISLR (BioGRID) [PMID 33961781].
SFXN1 interacts with JUN (IntAct) [PMID 25609649]; KARS1 (IntAct/BioGRID) [PMID 29568061]; KIAA1191 (IntAct/BioGRID) [PMID 29568061, 34079125]; KLF16 (IntAct/BioGRID) [PMID 35140242]; LACTB (IntAct/BioGRID) [PMID 29568061, 34079125]; LAMTOR1 (BioGRID) [PMID 34079125]; LETM1 (IntAct/BioGRID) [PMID 29568061, 34079125]; LGALS9 (BioGRID) [PMID 31995728]; LMBR1L (BioGRID) [PMID 31073040]; LMNB1 (BioGRID) [PMID 34079125, 35271311]; LONP1 (BioGRID) [PMID 34079125]; LRPPRC (BioGRID) [PMID 34079125]; LRRC59 (BioGRID) [PMID 31536960]; LRRK2 (IntAct) [PMID 24725412, 31046837]; LTK (IntAct/BioGRID) [PMID 35384245]; MAPK6 (IntAct/BioGRID) [PMID 26972000]; MAPT (IntAct) [PMID 35063084]; MARCKS (IntAct/BioGRID) [PMID 29568061]; MAVS (IntAct/BioGRID) [PMID 29568061, 34079125]; MCC (IntAct) [PMID 17353931]; MCF2L2 (BioGRID) [PMID 32203420]; MDH2 (BioGRID) [PMID 34079125]; MERTK (IntAct/BioGRID) [PMID 35384245]; MGST1 (BioGRID) [PMID 31536960]; MICU1 (IntAct/BioGRID) [PMID 29568061, 34079125].
SFXN1 interacts with MICU2 (IntAct/BioGRID) [PMID 29568061, 34079125]; MICU3 (BioGRID) [PMID 34079125]; MIX23 (IntAct/BioGRID) [PMID 29568061, 34079125]; MMAB (IntAct/BioGRID) [PMID 29568061]; MMD (IntAct/BioGRID) [PMID 32296183]; MMGT1 (BioGRID) [PMID 27342126]; MPC2 (BioGRID) [PMID 34079125]; MRPL14 (IntAct) [PMID 23260140]; MRPL42 (BioGRID) [PMID 33961781]; MRPL58 (IntAct/BioGRID) [PMID 20186120]; MT-CO2 (IntAct/BioGRID) [PMID 29568061, 34079125]; MTHFD1 (BioGRID) [PMID 22939629]; MTX1 (IntAct/BioGRID) [PMID 29568061]; MTX2 (IntAct/BioGRID) [PMID 29568061]; MTX3 (IntAct/BioGRID) [PMID 29568061]; MYC (BioGRID) [PMID 29467282, 36424410]; MYCBP2 (BioGRID) [PMID 34079125]; MYEF2 (IntAct/BioGRID) [PMID 26496610]; NAA50 (IntAct/BioGRID) [PMID 29568061, 34079125]; NCAPD3 (IntAct) [PMID 29028794]; NCSTN (IntAct/BioGRID) [PMID 26496610]; NDUFA13 (IntAct/BioGRID) [PMID 29568061, 34079125]; NDUFA4 (IntAct/BioGRID) [PMID 27499296, 29568061, 34079125]; NDUFA5 (IntAct/BioGRID) [PMID 29568061]; NDUFA8 (IntAct/BioGRID) [PMID 29568061, 31536960, 34079125].
SFXN1 interacts with NDUFA9 (IntAct/BioGRID) [PMID 29568061]; NDUFB10 (BioGRID) [PMID 34079125]; NDUFB11 (BioGRID) [PMID 34079125]; NDUFB5 (BioGRID) [PMID 34079125]; NDUFS1 (IntAct/BioGRID) [PMID 29568061]; NDUFS2 (IntAct/BioGRID) [PMID 29568061]; NDUFS3 (IntAct/BioGRID) [PMID 29568061]; NDUFS5 (IntAct/BioGRID) [PMID 29568061]; NDUFS6 (IntAct/BioGRID) [PMID 29568061]; NDUFS8 (IntAct/BioGRID) [PMID 29568061]; NDUFV1 (IntAct/BioGRID) [PMID 29568061]; NDUFV2 (IntAct/BioGRID) [PMID 29568061]; NDUFV3 (BioGRID) [PMID 34079125]; NFKB1 (IntAct) [PMID 25609649]; NGEF (BioGRID) [PMID 32203420]; NIPSNAP2 (BioGRID) [PMID 31536960]; NME3 (IntAct/BioGRID) [PMID 29568061]; NMRAL1 (BioGRID) [PMID 31796584]; NR2C2 (BioGRID) [PMID 30463901]; NTRK1 (BioGRID) [PMID 25921289]; OCIAD1 (IntAct/BioGRID) [PMID 29568061, 34079125]; OCIAD2 (BioGRID) [PMID 34079125]; OGDH (BioGRID) [PMID 31536960]; OMA1 (IntAct/BioGRID) [PMID 29568061, 34079125]; OPA1 (IntAct/BioGRID) [PMID 29568061, 34079125].
SFXN1 interacts with OPTN (BioGRID) [PMID 33961781]; OTUB1 (IntAct) [PMID 26752685]; PARL (BioGRID) [PMID 34079125]; PDHA1 (IntAct/BioGRID) [PMID 29128334, 31536960]; PGAM5 (BioGRID) [PMID 34079125]; PGRMC1 (IntAct/BioGRID) [PMID 17353931]; PGRMC2 (IntAct/BioGRID) [PMID 32296183]; PHB1 (BioGRID) [PMID 27025967, 31536960, 34079125]; PHB2 (BioGRID) [PMID 31536960, 34079125]; PHLDA3 (IntAct) [PMID 17353931]; PIAS1 (BioGRID) [PMID 34537242]; PLEKHA4 (BioGRID) [PMID 31091453]; PMAIP1 (BioGRID) [PMID 32913203]; PNKD (BioGRID) [PMID 34079125]; POLR1G (BioGRID) [PMID 34079125]; PRC1 (BioGRID) [PMID 31586073]; PRDX3 (BioGRID) [PMID 31536960]; PRKN (BioGRID) [PMID 35256949, 35509820]; PSMB10 (BioGRID) [PMID 35271311]; PTGES2 (BioGRID) [PMID 34079125]; PTPMT1 (BioGRID) [PMID 27499296]; PTPN11 (IntAct) [PMID 35384245]; PYCR1 (IntAct/BioGRID) [PMID 29568061]; PYCR2 (IntAct/BioGRID) [PMID 29568061]; RAB1A (BioGRID) [PMID 31536960].
SFXN1 interacts with RAB7A (BioGRID) [PMID 31536960]; RAC1 (IntAct/BioGRID) [PMID 31871319, 31980649]; RBM47 (BioGRID) [PMID 29395067]; RCN2 (BioGRID) [PMID 22939629]; REEP4 (IntAct) [PMID 32296183]; RHOA (BioGRID) [PMID 31871319]; RHOB (BioGRID) [PMID 31871319, 34079125]; RHOF (BioGRID) [PMID 31871319]; RHOH (BioGRID) [PMID 31871319]; RHOJ (BioGRID) [PMID 31871319]; RHOV (BioGRID) [PMID 31871319]; RND2 (BioGRID) [PMID 31871319]; RNF123 (BioGRID) [PMID 29676528]; RNF2 (BioGRID) [PMID 24457600]; ROR1 (IntAct/BioGRID) [PMID 35384245]; RPA1 (IntAct/BioGRID) [PMID 29568061]; RUFY1 (BioGRID) [PMID 36282215]; RYBP (IntAct/BioGRID) [PMID 34316702]; SAMM50 (IntAct/BioGRID) [PMID 29568061]; SCCPDH (BioGRID) [PMID 31536960]; SCN3B (IntAct/BioGRID) [PMID 32296183]; SCO1 (IntAct/BioGRID) [PMID 29568061, 34079125]; SCO2 (BioGRID) [PMID 34079125]; SDHA (IntAct/BioGRID) [PMID 29128334]; SERAC1 (BioGRID) [PMID 34079125].
SFXN1 interacts with SFXN2 (IntAct/BioGRID) [PMID 29568061, 34079125]; SFXN3 (BioGRID) [PMID 22939629]; SFXN4 (IntAct/BioGRID) [PMID 23260140, 34079125]; SH3BGRL (IntAct/BioGRID) [PMID 31980649]; SHMT2 (IntAct/BioGRID) [PMID 29568061, 34079125]; SLC10A1 (IntAct/BioGRID) [PMID 32296183]; SLC10A6 (IntAct/BioGRID) [PMID 32296183]; SLC16A7 (IntAct/BioGRID) [PMID 32296183]; SLC1A5 (IntAct/BioGRID) [PMID 29568061]; SLC25A1 (IntAct/BioGRID) [PMID 29568061]; SLC25A11 (IntAct) [PMID 23260140]; SLC25A12 (IntAct/BioGRID) [PMID 29568061, 34079125]; SLC25A13 (IntAct/BioGRID) [PMID 29568061, 34079125]; SLC25A19 (IntAct) [PMID 23260140]; SLC25A20 (BioGRID) [PMID 31536960]; SLC25A24 (IntAct/BioGRID) [PMID 23260140, 34079125]; SLC25A25 (IntAct/BioGRID) [PMID 29568061, 34079125]; SLC25A3 (IntAct/BioGRID) [PMID 23260140, 31536960]; SLC30A9 (BioGRID) [PMID 34079125]; SMC1A (IntAct/BioGRID) [PMID 29568061]; SMC3 (IntAct/BioGRID) [PMID 29568061]; SMIM12 (IntAct/BioGRID) [PMID 29568061, 34079125]; SMIM20 (BioGRID) [PMID 34079125]; SNAP29 (IntAct/BioGRID) [PMID 29568061, 34079125]; SOAT1 (IntAct/BioGRID) [PMID 29128334].
SFXN1 interacts with SPRTN (BioGRID) [PMID 33567341]; SPSB4 (BioGRID) [PMID 33961781]; SSR1 (BioGRID) [PMID 22939629]; STARD7 (BioGRID) [PMID 34079125]; STAU1 (BioGRID) [PMID 23125841, 36232890]; STOM (IntAct/BioGRID) [PMID 32296183]; STOML2 (BioGRID) [PMID 31536960]; SURF4 (BioGRID) [PMID 34079125]; SUZ12 (BioGRID) [PMID 24457600]; SYAP1 (IntAct/BioGRID) [PMID 29568061]; SYT6 (BioGRID) [PMID 33961781]; TACO1 (IntAct/BioGRID) [PMID 29568061]; TAP1 (BioGRID) [PMID 22939629]; TBC1D32 (BioGRID) [PMID 32060556]; TDRP (BioGRID) [PMID 34079125]; TFAM (IntAct/BioGRID) [PMID 29568061]; TIMM13 (IntAct/BioGRID) [PMID 29568061, 34079125]; TIMM17B (BioGRID) [PMID 34079125]; TIMM23 (BioGRID) [PMID 34079125]; TIMM29 (BioGRID) [PMID 34079125]; TIMM44 (IntAct/BioGRID) [PMID 29568061, 34079125]; TIMM50 (IntAct/BioGRID) [PMID 22939629, 23260140, 29568061, 34079125]; TIMM8A (IntAct/BioGRID) [PMID 29568061]; TIMM8B (IntAct/BioGRID) [PMID 29568061, 34079125]; TIMM9 (IntAct/BioGRID) [PMID 29568061].
SFXN1 interacts with TIMMDC1 (IntAct/BioGRID) [PMID 29568061, 34079125]; TIPARP (BioGRID) [PMID 35439318]; TLCD4 (IntAct/BioGRID) [PMID 32296183]; TMEM126A (BioGRID) [PMID 22939629, 34079125]; TMEM126B (IntAct/BioGRID) [PMID 29568061, 34079125]; TMEM129 (BioGRID) [PMID 32614325]; TMEM14B (IntAct/BioGRID) [PMID 22939629, 32296183]; TMEM14C (BioGRID) [PMID 22939629]; TMEM242 (BioGRID) [PMID 34079125]; TMEM41B (BioGRID) [PMID 30352685]; TMEM65 (IntAct/BioGRID) [PMID 23260140, 34079125]; TMPRSS11B (BioGRID) [PMID 34709727]; TMPRSS2 (BioGRID) [PMID 34709727]; TMPRSS4 (BioGRID) [PMID 34709727]; TMX2 (IntAct/BioGRID) [PMID 32296183]; TOMM20 (BioGRID) [PMID 22939629]; TOMM22 (IntAct/BioGRID) [PMID 29568061, 34079125]; TOMM7 (BioGRID) [PMID 22939629]; TOMM70 (IntAct/BioGRID) [PMID 22939629, 29568061, 34079125]; TP53BP1 (IntAct/BioGRID) [PMID 29568061]; TPM3P4 (BioGRID) [PMID 22939629]; TRAP1 (BioGRID) [PMID 34079125]; TRIAP1 (IntAct/BioGRID) [PMID 29568061, 34079125]; TRIM14 (BioGRID) [PMID 29053956]; TRIM28 (BioGRID) [PMID 29955894].
SFXN1 interacts with TRIM67 (BioGRID) [PMID 36215168]; TSC22D1 (IntAct/BioGRID) [PMID 17353931]; TTC19 (IntAct/BioGRID) [PMID 29568061, 34079125]; TXN (BioGRID) [PMID 22939629]; UBA5 (IntAct/BioGRID) [PMID 20562859]; UBQLN1 (BioGRID) [PMID 22939629]; UBXN4 (BioGRID) [PMID 34079125]; UQCC3 (BioGRID) [PMID 34079125]; UQCC6 (IntAct/BioGRID) [PMID 29568061, 34079125]; UQCRC1 (BioGRID) [PMID 31536960]; UQCRC2 (BioGRID) [PMID 31536960]; UQCRFS1 (IntAct/BioGRID) [PMID 22939629, 29568061, 34079125]; UQCRH (IntAct/BioGRID) [PMID 29568061]; UQCRQ (BioGRID) [PMID 26344197]; USP11 (BioGRID) [PMID 36490346]; USP30 (BioGRID) [PMID 34079125]; VARS2 (BioGRID) [PMID 34079125]; VDAC1 (IntAct/BioGRID) [PMID 29128334, 29568061]; VIRMA (BioGRID) [PMID 29507755]; WDR5 (BioGRID) [PMID 33022573]; WIF1 (BioGRID) [PMID 33961781]; WWOX (BioGRID) [PMID 30619736]; XRCC3 (IntAct/BioGRID) [PMID 26496610]; YAP1 (BioGRID) [PMID 25796446]; YME1L1 (IntAct/BioGRID) [PMID 29568061, 34079125].
SFXN1 interacts with YTHDF3 (IntAct/BioGRID) [PMID 29568061]; ZBTB2 (BioGRID) [PMID 33301849]; ZC3H18 (BioGRID) [PMID 29298432]; ZC3H7A (BioGRID) [PMID 30995489]; ZNF598 (BioGRID) [PMID 28685749]; ZNF746 (BioGRID) [PMID 25315684]; ZRANB1 (BioGRID) [PMID 35944360].